Organism: Homo sapiens
Source: Enrichr library HuBMAP ASCTplusB augmented 2022
Set type: marker genes of a cell type
Resource: https://hubmapconsortium.github.io/ccf-asct-reporter/

Genes (102):
- ABCA9 (ATP binding cassette subfamily A member 9)
- ABHD1 (abhydrolase domain containing 1)
- ABRAXAS1 (abraxas 1, BRCA1 A complex subunit)
- AC156455.2
- ACOT11 (acyl-CoA thioesterase 11)
- ANKS1B (ankyrin repeat and sterile alpha motif domain containing 1B)
- AP003068.18
- AP1S3 (adaptor related protein complex 1 subunit sigma 3)
- ARL17B (ARF like GTPase 17B)
- BCL2L15 (BCL2 like 15)
- C2orf81 (chromosome 2 open reading frame 81)
- C2orf92 (chromosome 2 open reading frame 92)
- C5AR2 (complement C5a receptor 2)
- CA5A (carbonic anhydrase 5A)
- CATSPER2 (cation channel sperm associated 2)
- CATSPERG (catsper channel auxiliary subunit gamma)
- CDKL5 (cyclin dependent kinase like 5)
- CFAP97D1 (CFAP97 domain containing 1)
- CICP27 (capicua transcriptional repressor pseudogene 27)
- CLEC2D (C-type lectin domain family 2 member D)
- CNGB1 (cyclic nucleotide gated channel subunit beta 1)
- CNKSR3 (CNKSR family member 3)
- CRX (cone-rod homeobox)
- CSPG4P12 (chondroitin sulfate proteoglycan 4 pseudogene 12)
- CYP1A2 (cytochrome P450 family 1 subfamily A member 2)
- DACT3 (dishevelled binding antagonist of beta catenin 3)
- F2RL3 (F2R like thrombin or trypsin receptor 3)
- FAM221A (family with sequence similarity 221 member A)
- FAM227A (family with sequence similarity 227 member A)
- FRRS1L (ferric chelate reductase 1 like)
- FUT2 (fucosyltransferase 2 (H blood group))
- GABPB2 (GA binding protein transcription factor subunit beta 2)
- GCNT3 (glucosaminyl (N-acetyl) transferase 3, mucin type)
- GIPR (gastric inhibitory polypeptide receptor)
- GLB1L3 (galactosidase beta 1 like 3)
- GTF2IRD2 (GTF2I repeat domain containing 2)
- HELB (DNA helicase B)
- HLA-L (major histocompatibility complex, class I, L (pseudogene))
- IKZF3 (IKAROS family zinc finger 3)
- IZUMO1 (izumo sperm-oocyte fusion 1)
- KCNB1 (potassium voltage-gated channel subfamily B member 1)
- KCNC4 (potassium voltage-gated channel subfamily C member 4)
- KCNJ14 (potassium inwardly rectifying channel subfamily J member 14)
- KIR3DX1 (killer cell immunoglobulin like receptor, three Ig domains X1 (pseudogene))
- L3MBTL4 (L3MBTL histone methyl-lysine binding protein 4)
- LASP1NB (LASP1 neighbor)
- MCF2L2 (MCF.2 cell line derived transforming sequence-like 2)
- MDM4 (MDM4 regulator of p53)
- METTL21A (methyltransferase 21A, HSPA lysine)
- MPV17L (MPV17 mitochondrial inner membrane protein like)
- MRPS17P1 (mitochondrial ribosomal protein S17 pseudogene 1)
- MYO3B (myosin IIIB)
- NAIP (NLR family apoptosis inhibitory protein)
- NIBAN3 (niban apoptosis regulator 3)
- PCDHA10 (protocadherin alpha 10)
- PCDHA4 (protocadherin alpha 4)
- PCDHB1 (protocadherin beta 1)
- PDE4C (phosphodiesterase 4C)
- PDE6A (phosphodiesterase 6A)
- PDZD7 (PDZ domain containing 7)
- POLR2J3 (RNA polymerase II subunit J3)
- POU5F1 (POU class 5 homeobox 1)
- POU5F1B (POU class 5 homeobox 1B)
- PPARGC1B (PPARG coactivator 1 beta)
- RNF125 (ring finger protein 125)
- RP11-10O17.1
- RP11-111M22.2
- RP11-848G14.5
- RPS6KA5 (ribosomal protein S6 kinase A5)
- RSKR (ribosomal protein S6 kinase related)
- SLC27A5 (solute carrier family 27 member 5)
- SLC35E3 (solute carrier family 35 member E3)
- SNX29P2 (sorting nexin 29 pseudogene 2)
- SOX2 (SRY-box transcription factor 2)
- SPIB (Spi-B transcription factor)
- STAG3L2 (STAG3 cohesin complex component like 2 (pseudogene))
- STRC (stereocilin)
- SVOP (SV2 related protein)
- SYT5 (synaptotagmin 5)
- TCAF2 (TRPM8 channel associated factor 2)
- TIPE3 (TNF alpha induced protein 8 like 3)
- TMEM236 (transmembrane protein 236)
- TMEM266 (transmembrane protein 266)
- TNFRSF9 (TNF receptor superfamily member 9)
- TRIM73 (tripartite motif containing 73)
- UNC13C (unc-13 homolog C)
- VENTX (VENT homeobox)
- XKR4 (XK related 4)
- ZBTB8B (zinc finger and BTB domain containing 8B)
- ZC3H12D (zinc finger CCCH-type containing 12D)
- ZNF26 (zinc finger protein 26)
- ZNF382 (zinc finger protein 382)
- ZNF397 (zinc finger protein 397)
- ZNF506 (zinc finger protein 506)
- ZNF587 (zinc finger protein 587)
- ZNF665 (zinc finger protein 665)
- ZNF713 (zinc finger protein 713)
- ZNF793 (zinc finger protein 793)
- ZNF8 (zinc finger protein 8)
- ZNF843 (zinc finger protein 843)
- ZNF844 (zinc finger protein 844)
- ZNF891 (zinc finger protein 891)

Gene set: Epithelial Cell Of amnion - Placenta
